trans-Golgi network to recycling endosome transport (GO:0044795)
Homo sapiens, miEAA, GO Annotations indirect mature

microRNAs (63):
- hsa-miR-6515-3p
- hsa-miR-129-5p
- hsa-miR-3124-3p
- hsa-miR-3685
- hsa-miR-485-5p
- hsa-miR-6792-3p
- hsa-miR-371a-5p
- hsa-miR-1238-3p
- hsa-miR-6832-5p
- hsa-miR-5193
- hsa-miR-550a-5p
- hsa-miR-6890-5p
- hsa-miR-3183
- hsa-miR-665
- hsa-miR-6746-5p
- hsa-miR-1236-3p
- hsa-miR-573
- hsa-miR-214-5p
- hsa-miR-150-5p
- hsa-miR-6769b-3p
- hsa-miR-6767-3p
- hsa-miR-7977
- hsa-miR-155-3p
- hsa-miR-4691-5p
- hsa-miR-4478
- hsa-miR-616-5p
- hsa-miR-4775
- hsa-miR-4469
- hsa-miR-6855-5p
- hsa-miR-411-5p
- hsa-miR-4735-5p
- hsa-miR-193b-5p
- hsa-miR-8079
- hsa-miR-3170
- hsa-miR-1271-3p
- hsa-miR-93-3p
- hsa-miR-6884-5p
- hsa-miR-6811-3p
- hsa-miR-891a-3p
- hsa-miR-6514-3p
- hsa-miR-4795-5p
- hsa-miR-590-3p
- hsa-miR-19a-3p
- hsa-miR-3616-5p
- hsa-miR-1245a
- hsa-miR-18a-3p
- hsa-miR-3149
- hsa-miR-6892-3p
- hsa-miR-670-3p
- hsa-miR-642a-5p
- hsa-miR-660-3p
- hsa-miR-6749-3p
- hsa-miR-2276-5p
- hsa-miR-5690
- hsa-let-7a-5p
- hsa-miR-4723-3p
- hsa-miR-371b-5p
- hsa-miR-372-5p
- hsa-miR-373-5p
- hsa-miR-6771-5p
- hsa-miR-564
- hsa-miR-550a-3-5p
- hsa-miR-3929
